Gene set: sodium:potassium-exchanging atpase complex
Species: Homo sapiens
Database: Harmonizome dataset GO Cellular Component Annotations 2015
Description: Sodium:potassium-exchanging ATPases are tetrameric proteins, consisting of two large alpha subunits and two smaller beta subunits. The alpha subunits bear the active site and penetrate the membrane, while the beta subunits carry oligosaccharide groups and face the cell exterior. (Gene Ontology, GO_0005890)
Link: http://amigo.geneontology.org/amigo/term/GO:0005890
Set type: cellular component

Genes (11):
FXYD2, ATP1A3, ATP4B, ATP1A4, ATP1B4, ATP1B2, ATP1B3, ATP1B1, FXYD1, ATP1A1, ATP1A2
